Segestria florentina: curated Gene Ontology annotations
Source: UniProt-GOA
Evidence codes: EXP inferred from experiment; ISS sequence or structural similarity

extracellular region (cellular component, GO:0005576)
- P61504 (U1-segestritoxin-Sf1a): located in, EXP PMID:3675645
- P61097 (Mu-segestritoxin-Sf1c): located in, ISS
- P61095 (Mu-segestritoxin-Sf1a): located in, EXP PMID:11689233
- P61094 (Mu-segestritoxin-Sf1i): located in, EXP PMID:11689233
- P61098 (Mu-segestritoxin-Sf1d): located in, ISS
- P61101 (Mu-segestritoxin-Sf1g): located in, ISS
- P61102 (Mu-segestritoxin-Sf1h): located in, ISS
- P61096 (Mu-segestritoxin-Sf1b): located in, EXP PMID:11689233
- P61099 (Mu-segestritoxin-Sf1e): located in, ISS
- P61100 (Mu-segestritoxin-Sf1f): located in, ISS
